Organism: Homo sapiens
Source: ChEA3 tissue library, osteoblast
Content: genes co-expressed with the factor in samples of this tissue

Co-expressed genes (300):
USP19, MED12, USP21, MLLT6, BCL2L11, BTG2, KAT2A, WDR6, ADAR, PYGO2, KAT8, BTN3A3, CNNM3, ZMYM3, CDAN1, NUMA1, FRAT1, KDM3B, SEMA4G, JMJD7-PLA2G4B, FAIM2, IST1, NAA16, ANKRD16, CTDSP2,
BAZ2A, NLGN3, VHL, GTF2IRD1, OSBPL7, WDR59, ZNF446, B4GAT1, KSR1, SALL2, AKT2, BTN3A1, DDX17, PCSK4, TCAP, RBM23, ATXN7L2, HP1BP3, SEMA4A, POLG2, PEX6, NFKBIA, SMARCC2, SEMA6C, LRRC75B,
RBL2, BCL3, PGS1, CRAMP1, PI4KB, BOC, WDR48, TJAP1, PARP14, MOV10, EXOC3, METTL17, LMBR1L, VILL, GFOD3P, PLD2, TSPOAP1, CCDC120, COQ8B, KHNYN, C20orf204, SCAP, NFRKB, FNDC3A, LTBP4,
THAP11, TAPBPL, C15orf62, HEXD, ZFP36L1, SIRT3, TMBIM6, CEL, NEK9, MEN1, TOP3B, SGSM2, RXRB, C14orf93, METTL25B, YY1, RNF44, FAM229A, TRIM68, EIF4A2, ZFP41, VWA5B2, FBXL14, TAP2, TMEM198B,
ASXL1, SEMA3B, PCMTD2, RANBP10, C1R, FBXO17, GBA2, ZNF496, ZNF687, TMEM25, TMCO6, TYSND1, GAL3ST4, ZFP36L2, CRKL, LDB1, SMARCA5, GIGYF1, DTX3L, PRRT2, USP28, PBX2, SRRM2, TM9SF1, P4HTM,
CDC25B, RCC2, HR, C1S, ZNF608, CPSF7, PLCD3, UNKL, MTA1, NFKBIZ, BRD2, B4GALT5, GPBP1, SLC38A4, GGA3, HLA-B, CEP68, KLHDC2, EPHA4, CSNK1D, MAML1, ABCD4, PLCL2, GALT, PAN2,
ATG4B, CLSTN3, NR1H3, ACBD4, PRRC2B, INS-IGF2, VWCE, NEURL4, KCND1, CHADL, IGFBP4, CPT1C, SLC26A9, EML3, NLGN2, C10orf105, ZNF74, GGTLC4P, UNC119B, TNS2, DCN, NBEAL2, STK36, MVB12B, EHMT2,
KANSL3, IRF2BPL, SMTNL1, SETDB1, PYROXD2, PLXNB1, SRGAP2, GPRASP1, PARP9, GLUL, FAM20C, HDAC6, MAP3K12, SECTM1, TRO, C1QTNF1, SPATA25, TNFRSF1A, NXF1, SKOR1, RFX5, VEZF1, TESK2, CSDC2, PHF12,
SIX5, PLA2G6, UBA7, CFB, KDM2A, CLDN15, POLR3E, STAT5B, ZSCAN29, RASSF5, NISCH, HSD17B1P1, SF3B1, DPF2, TAF1C, KMT5C, CREBBP, ZNF517, PTCD3, BDKRB2, KMT2B, BRD3, ABTB2, CYBC1, UNC93B1,
CCR7, SCRIB, FBRSL1, PILRA, TRAF1, TIA1, ADAM8, TNFAIP2, NCBP3, RP11-146E23.2, FAM53C, TAFAZZIN, PHF2, TSC2, DELE1, ZNF775, CTC1, ABTB1, FAXDC2, PCED1A, ZCCHC18, ATXN7L3B, ACRBP, HNRNPH1, CORO6,
SLC7A7, NAA40, AGBL3, TRAF7, CH17-472G23.4, AOC2, GTF2I, FBXL7, TMEM37, PER1, RBM5, RRP7BP, ADM5, POLR2B, HSD11B1, TKFC, SNX1, ADD1, ELF1, DNMT3A, DGKD, SPIDR, PATZ1, DDX39B, MYLIP,
CREBZF, PDCD7, RASD1, NRF1, GPR162, ZNF852, ZNF512B, MAP4K2, SHISA5, CLU, LYG1, CDK5RAP2, SLC22A5, BCAM, HCG4P3, MED24, ABHD8, ACIN1, P2RY11, XPC, NFKB1, GAS1, HSPA1B, TAB1, GLI3

Transcription factor: ZNF740 (zinc finger protein 740)
